mmu-miR-7041-3p
Mus musculus, DIANA-TarBase v9

Targets supported by HITS-CLIP (7):
- Adnp (activity-dependent neuroprotective protein)
- Cltc (clathrin heavy chain)
- Fasn (fatty acid synthase)
- Gata3 (GATA binding protein 3)
- Gm20716 (predicted gene 20716)
- Lyar (Ly1 antibody reactive clone)
- Nfil3 (nuclear factor, interleukin 3, regulated)
